# arrestins

Organism: Homo sapiens
Source: Harmonizome dataset GeneRIF Biological Term Annotations
Set type: biological term
Association: gene-biological term associations from literature-supported statements describing functions of genes
Measurement: association by literature curation

Genes (9):
WWP1, ARR3, GRM1, MDM2, ARRDC1, ARRB2, MAPK10, F2RL1, ARRB1
